Cell type: Maturing podocytes, Kidney
Species: Homo sapiens
Database: singleCellBase
Papers: Generation of Human PSC-Derived Kidney Organoids with Patterned Nephron Segments and a De Novo Vascular Network
Tissue: Kidney

Markers, PMID 31303547 (1):
OLFM3
